microRNA set: positive regulation of immune response (GO:0050778)
Species: Homo sapiens
Database: miEAA, GO Annotations mature

microRNAs (1):
- hsa-miR-136-5p
